GO term: calcium ion-transporting ATPase complex
Species: Gallus gallus
Database: Gene Ontology annotations
Description: Protein complex that carries out the reaction: ATP + H2O + Ca2+(out) = ADP + phosphate + Ca2+(in).
Identifier: GO:0090534
Parent terms: is a cation-transporting ATPase complex
Aspect: cellular component
Evidence codes: IEA electronic annotation

Genes annotated directly (1):
- PLN (phospholamban): part of, IEA
